microRNA set: GAF domain binding (GO:0036004)
Species: Homo sapiens
Database: miEAA, GO Annotations indirect mature

microRNAs (34):
hsa-miR-1249-5p hsa-miR-1268a hsa-miR-1268b hsa-miR-1321 hsa-miR-149-3p hsa-miR-3195 hsa-miR-34a-5p hsa-miR-3945 hsa-miR-4253 hsa-miR-4510 hsa-miR-4723-5p hsa-miR-4728-5p hsa-miR-4738-5p hsa-miR-4739 hsa-miR-4756-5p hsa-miR-4779 hsa-miR-5698 hsa-miR-6127 hsa-miR-6129 hsa-miR-6130 hsa-miR-6133 hsa-miR-6785-5p hsa-miR-6795-5p hsa-miR-6797-5p hsa-miR-6825-5p
hsa-miR-6853-5p hsa-miR-6862-5p hsa-miR-6870-5p hsa-miR-6883-5p hsa-miR-6887-5p hsa-miR-7106-5p hsa-miR-711 hsa-miR-7111-5p hsa-miR-765
